Transcription factor: E2F1 (E2F transcription factor 1)
Species: Homo sapiens
Database: ChEA3 tissue library, fibroblast
Content: genes co-expressed with the factor in samples of this tissue

Co-expressed genes (300):
MCM2, TCF19, MYBL2, CDCA5, FEN1, LMNB2, MCM5, RECQL4, MCM4, SSRP1, POLD1, PKMYT1, MCM7, NSD2, XRCC3, ASF1B, LIG1, CDT1, FANCI, KIFC1, FANCA, NCAPG2, CENPO, GRK6, DHFR,
NCAPD2, THOP1, DNMT1, CHTF18, CHAF1A, POLE, DEK, UHRF1, NCAPD3, NEMP1, CDC45, PKN3, H2AX, MCM3, TOPBP1, FANCG, TACC3, LMNB1, CDC6, EXO1, TIMELESS, POLA2, CLPTM1L, PAQR4, SENP3,
INCENP, TMPO, PPM1G, NCAPH, WDR76, JPT2, RACGAP1, U2AF2, HASPIN, ATAD2, TELO2, KHSRP, ALYREF, PTBP1, RANGAP1, PCNA, CDK2, ATAD3A, TCOF1, TEDC2, CCHCR1, ZMYND19, TRIP13, GTSE1, KIF22,
LRRC45, USP1, MCM10, ESPL1, RPA1, POLA1, CEP131, STOX1, PRC1, ZNF367, ICMT, DDX11, CDC25A, HDGF, SNRPB, ILF3, SUV39H1, DTL, HNRNPAB, H1-0, TOP3A, DCAF15, CCNF, RRM1, MCMBP,
ORC1, PRPF19, RRM2, SMC1A, HNRNPUL1, CLUH, RFWD3, SRRT, SPAG5, KIF4A, ENO1, MDC1, FOXM1, DSN1, FBF1, TOP2A, DIAPH1, TRIM28, SART1, NUP62, UBA2, STIP1, QSOX2, SPINDOC, RP11-22B23.1,
CENPB, CEP55, PSMD3, HNRNPL, TPX2, MYO19, WDR62, MCM6, GNG13, SLC25A10, KIF2C, SAE1, IQGAP3, TK1, LRRC59, RNASEH2A, DHX37, NELFB, SNRNP200, KIF24, FIGNL1, RTEL1, CENPI, LSM14B, NUP188,
TYMS, XPO6, NDOR1, EIF4G1, DGKZ, CEP85, SMC2, MTHFD1, TROAP, RPS6KA1, TUBA1B, GRK2, SRSF1, PRRC2A, EZH2, MCIDAS, DNAJC9, DYNC2I2, POC1A, MTA2, H1-10, TMEM201, RPS6KA4, APH1A, NONO,
TOMM40, YBX1, CPSF7, CNTROB, IRAK1, CAD, SAMD1, KIF18B, RFC3, KIF11, ZDHHC18, SMIM45, PES1, TEDC1, CSE1L, ZWINT, CDCA4, TUBB, CD2BP2, RFC4, ODC1, RELT, MRGBP, SACK1D, UBE2SP2,
MELK, WDR5, RFC2, CTPS1, CCAR2, MAPRE1, PLK4, CDH24, KPNB1, SF3A1, CCT5, YWHAH, SCRIB, EIF4A1, MKI67, NUP153, DONSON, FZR1, CCT6A, EIF3B, RFC5, DDX54, TFDP1, SHCBP1, MAZ,
AURKB, EFTUD2, RBL1, RRP7A, ERCC6L, HNRNPM, DDX12P, NCAPG, PPP5C, VCP, KHDRBS1, C1QL4, INO80E, ERCC2, PACSIN2, HIRIP3, TICRR, HIRA, RABL6, RALY, RRP1B, POLQ, NSUN2, CBX1, SF3B3,
TEX14BP, FAM111B, FKBP4, VARS1, POFUT1, AXIN1, PLCG1, E2F8, SF1, ETF1, SGTA, SUPT16H, CCNA2, ANLN, CDKN2C, PA2G4, PPP1R14B, GINS1, DCLRE1B, ATAD3B, RBM10, SF3A2, HMGB2, CAPN15, YKT6,
PLK1, TAF4, NUP205, TTLL12, PARP1, SMARCD1, POLD3, NOC2L, RAD51AP1, ACTN4, PELP1, TRAIP, TONSL, RRP1, TRAP1, MICALL1, SMC4, RAD23A, PSMC3IP, UPF1, GATAD2A, RANBP1, CTD-2318O12.1, PASK, DDX23
